GO term: intramolecular transferase activity
Species: Schizosaccharomyces pombe
Database: Gene Ontology annotations
Description: Catalysis of the transfer of a functional group from one position to another within a single molecule.
Identifier: GO:0016866
Synonyms: mutase activity
Parent terms: is a isomerase activity
Child terms with annotated genes: chorismate mutase activity (1); pseudouridine synthase activity (8); intramolecular phosphotransferase activity (6); intramolecular aminotransferase activity (1); oxidosqualene cyclase activity (1)
Aspect: molecular function
Evidence codes: IEA electronic annotation

Genes annotated directly (1):
- erg7 (lanosterol synthase Erg7): enables, IEA

Further genes annotated to more specific terms (16):
pmm1, pus1, pus2, pus7, pgm2, aro7, SPOM_SPAC1296.01C, SPOM_SPCC417.11C, pus4, pus3, gpm1, cbf5, pus9, pgm1, deg1, SPOM_SPAC13C5.05C
